Gene list: npw
Organism: Homo sapiens
Source: Harmonizome dataset GeneRIF Biological Term Annotations
Set type: biological term
Association: gene-biological term associations from literature-supported statements describing functions of genes
Measurement: association by literature curation
neuropeptide W. The product of this gene is processed into 23- and 30-amino acid neuropeptides that bind and activate two G-protein coupled receptors in the central nervous system. The neuropeptides have been shown to enhance cortisol secretion from adrenal cells through the adenylate cyclase/protein kinase A signaling cascade. The preproprotein is translated using a non-AUG initiation codon that is inferred from analyses of the mouse ortholog. [provided by RefSeq, Jul 2008] (NCBI Entrez Gene Database, 283869)

Genes (2):
MAPK3, NPW
